TM6SF2 (Homo sapiens): relations recorded in curated interaction databases

TM6SF2 interacts with ARL13B (IntAct/BioGRID) [PMID 32296183]; BCL2L13 (IntAct/BioGRID) [PMID 32296183]; FAM209A (IntAct/BioGRID) [PMID 32296183]; GNAZ (BioGRID) [PMID 33961781]; HIBADH (IntAct/BioGRID) [PMID 32296183]; KCNJ6 (IntAct/BioGRID) [PMID 32296183]; MUC1 (IntAct/BioGRID) [PMID 32296183]; PVR (IntAct/BioGRID) [PMID 32296183]; SCN3B (IntAct/BioGRID) [PMID 32296183]; SSMEM1 (IntAct/BioGRID) [PMID 32296183]; TMEM237 (IntAct/BioGRID) [PMID 32296183].